FOXK2 (Homo sapiens): relations recorded in curated interaction databases

FOXK2 interacts with ABHD10 (IntAct/BioGRID) [PMID 25609649]; ADNP (IntAct/BioGRID) [PMID 25609649]; AHCYL1 (BioGRID) [PMID 33961781]; AHCYL2 (IntAct/BioGRID) [PMID 28514442, 33961781]; AMOT (IntAct/BioGRID) [PMID 19615732]; ANKRD28 (IntAct/BioGRID) [PMID 25609649]; ANKRD52 (IntAct/BioGRID) [PMID 25609649]; ARID4A (IntAct/BioGRID) [PMID 25609649, 33961781]; ARID4B (IntAct/BioGRID) [PMID 25609649]; ASF1A (BioGRID) [PMID 34079125]; ASH2L (BioGRID) [PMID 34079125]; ASXL1 (IntAct/BioGRID) [PMID 25609649, 26416890, 27705803, 32669118, 32683582]; ASXL2 (IntAct/BioGRID) [PMID 24748658, 25609649, 26416890, 27705803, 32669118]; ASXL3 (BioGRID) [PMID 32669118]; ATP1A1 (BioGRID) [PMID 33961781]; BAP1 (IntAct/BioGRID) [PMID 19615732, 19815555, 20805357, 24748658, 25451922, 25609649 and 5 more]; BARD1 (BioGRID) [PMID 25740706]; BCAR1 (BioGRID) [PMID 33001583]; BLTP3A (IntAct/BioGRID) [PMID 25609649]; BPTF (IntAct/BioGRID) [PMID 25609649]; BRD4 (BioGRID) [PMID 31239290, 32416067, 35987950]; BRMS1 (IntAct/BioGRID) [PMID 25609649]; BRMS1L (IntAct/BioGRID) [PMID 25609649]; C17orf49 (IntAct/BioGRID) [PMID 25609649]; CBX6 (BioGRID) [PMID 21282530].
FOXK2 interacts with CCDC85A (BioGRID) [PMID 33961781]; CCT8L2 (BioGRID) [PMID 33961781]; CD6 (BioGRID) [PMID 33961781]; CDK11A (BioGRID) [PMID 25609649]; CENPA (BioGRID) [PMID 34079125]; CHD4 (IntAct/BioGRID) [PMID 25609649]; CHEK2 (IntAct/BioGRID) [PMID 25609649]; CIAO2A (BioGRID) [PMID 33961781]; CIC (IntAct/BioGRID) [PMID 25609649, 29844126]; CLASRP (BioGRID) [PMID 33961781]; CPD (IntAct/BioGRID) [PMID 28514442]; CSNK2A2 (BioGRID) [PMID 35271311]; CTBP1 (IntAct) [PMID 35016035]; CTR9 (IntAct/BioGRID) [PMID 26496610]; CUX1 (IntAct/BioGRID) [PMID 25609649]; DCTN3 (BioGRID) [PMID 33961781]; DDR2 (IntAct/BioGRID) [PMID 35384245]; DMAP1 (IntAct/BioGRID) [PMID 25609649]; DNAI2 (BioGRID) [PMID 33961781]; DOP1B (BioGRID) [PMID 33961781]; DPY30 (IntAct/BioGRID) [PMID 25609649]; DRAP1 (IntAct/BioGRID) [PMID 25609649]; DVL2 (IntAct/BioGRID) [PMID 25609649, 31340145, 33961781, 34299191, 36398662]; DVL3 (IntAct/BioGRID) [PMID 28514442, 33961781]; EEF1AKMT3 (BioGRID) [PMID 33961781].
FOXK2 interacts with EIF2AK3 (IntAct/BioGRID) [PMID 25609649]; EIF5B (IntAct/BioGRID) [PMID 25609649]; ELF1 (IntAct/BioGRID) [PMID 35140242]; EMSY (IntAct/BioGRID) [PMID 25609649]; EP300 (BioGRID) [PMID 33742100]; ESR1 (IntAct/BioGRID) [PMID 25740706, 31527615]; FAM120A (IntAct/BioGRID) [PMID 25609649]; FAXC (BioGRID) [PMID 33961781]; FHL2 (BioGRID) [PMID 33961781]; FOXE1 (IntAct/BioGRID) [PMID 25609649]; FOXK1 (IntAct/BioGRID) [PMID 25609649]; GJD4 (BioGRID) [PMID 33961781]; GNB5 (BioGRID) [PMID 33961781]; GPS2 (IntAct/BioGRID) [PMID 26186194, 28514442, 33961781]; GSTM3 (BioGRID) [PMID 33961781]; GTF3C3 (IntAct/BioGRID) [PMID 25609649]; H3-3A (BioGRID) [PMID 36089195]; H3-3B (BioGRID) [PMID 36089195]; H3C1 (BioGRID) [PMID 36089195]; H3C10 (BioGRID) [PMID 36089195]; H3C11 (BioGRID) [PMID 36089195]; H3C12 (BioGRID) [PMID 36089195]; H3C2 (BioGRID) [PMID 36089195]; H3C3 (BioGRID) [PMID 36089195]; H3C4 (BioGRID) [PMID 36089195].
FOXK2 interacts with H3C6 (BioGRID) [PMID 36089195]; H3C7 (BioGRID) [PMID 36089195]; H3C8 (BioGRID) [PMID 36089195]; H4C1 (BioGRID) [PMID 30804502]; H4C11 (BioGRID) [PMID 30804502]; H4C12 (BioGRID) [PMID 30804502]; H4C13 (BioGRID) [PMID 30804502]; H4C14 (BioGRID) [PMID 30804502]; H4C15 (BioGRID) [PMID 30804502]; H4C16 (BioGRID) [PMID 30804502]; H4C2 (BioGRID) [PMID 30804502]; H4C3 (BioGRID) [PMID 30804502]; H4C4 (BioGRID) [PMID 30804502]; H4C5 (BioGRID) [PMID 30804502]; H4C6 (BioGRID) [PMID 30804502]; H4C8 (BioGRID) [PMID 30804502]; H4C9 (BioGRID) [PMID 30804502]; HCFC1 (IntAct/BioGRID) [PMID 24748658, 25451922, 25609649]; HDAC1 (IntAct/BioGRID) [PMID 24748658, 27773593, 28514442]; HDAC2 (IntAct/BioGRID) [PMID 25609649, 27773593]; HDAC3 (BioGRID) [PMID 27773593]; HDLBP (BioGRID) [PMID 36244648]; HECW2 (BioGRID) [PMID 24163370]; HIRA (IntAct/BioGRID) [PMID 25609649]; HMGXB4 (IntAct/BioGRID) [PMID 25609649].
FOXK2 interacts with HNF1B (IntAct/BioGRID) [PMID 35140242]; HNF4A (IntAct/BioGRID) [PMID 35140242]; HNRNPCL2 (BioGRID) [PMID 33961781]; HNRNPH1 (BioGRID) [PMID 26760575]; HNRNPL (BioGRID) [PMID 28611215]; HOXB9 (IntAct/BioGRID) [PMID 25609649]; HOXC13 (IntAct) [PMID 25609649]; HOXD13 (BioGRID) [PMID 25609649]; HSPB8 (BioGRID) [PMID 33961781]; IGF2BP3 (BioGRID) [PMID 35031058]; IKZF1 (IntAct/BioGRID) [PMID 28514442, 33961781]; IKZF4 (BioGRID) [PMID 33961781]; IL2 (HPRD) [PMID 9065434]; INF2 (BioGRID) [PMID 33961781]; ING1 (IntAct/BioGRID) [PMID 25609649, 33961781]; ING2 (IntAct/BioGRID) [PMID 25609649, 33961781]; IRF2 (IntAct/BioGRID) [PMID 21903422, 25609649, 28514442, 33961781]; KANK2 (IntAct/BioGRID) [PMID 25609649]; KANSL1 (IntAct/BioGRID) [PMID 25609649, 28514442, 33961781]; KANSL2 (IntAct/BioGRID) [PMID 25609649]; KANSL3 (IntAct/BioGRID) [PMID 25609649, 33961781]; KAT6A (BioGRID) [PMID 24748658, 25609649, 26416890, 27705803, 32669118]; KDM1B (BioGRID) [PMID 25609649]; KDM5A (IntAct/BioGRID) [PMID 25609649]; KDM6A (BioGRID) [PMID 29785026].
FOXK2 interacts with KIAA0513 (IntAct/BioGRID) [PMID 25609649]; KLF16 (IntAct/BioGRID) [PMID 35140242]; KLF3 (IntAct/BioGRID) [PMID 35140242]; KLF8 (IntAct/BioGRID) [PMID 35140242]; KMT2B (IntAct) [PMID 25609649]; KMT2D (BioGRID) [PMID 25609649]; LIG3 (IntAct/BioGRID) [PMID 25609649]; MACROH2A1 (IntAct/BioGRID) [PMID 25609649]; MAP1B (IntAct/BioGRID) [PMID 25609649]; MAP1LC3A (IntAct) [PMID 20562859]; MAP1LC3B (IntAct) [PMID 20562859]; MAX (IntAct/BioGRID) [PMID 25609649]; MBD6 (BioGRID) [PMID 36180891]; MCRS1 (IntAct/BioGRID) [PMID 25609649]; MNT (IntAct/BioGRID) [PMID 25609649]; MTA1 (BioGRID) [PMID 27773593]; MTA2 (BioGRID) [PMID 27773593]; MTA3 (BioGRID) [PMID 27773593]; MTMR4 (BioGRID) [PMID 28675297]; MYC (BioGRID) [PMID 30415952, 35013218]; MYCN (BioGRID) [PMID 35013218]; NCOR1 (IntAct/BioGRID) [PMID 25609649, 27773593]; NCOR2 (IntAct/BioGRID) [PMID 25609649, 27773593]; NFATC1 (BioGRID) [PMID 27637333]; NFIX (IntAct/BioGRID) [PMID 35140242].
FOXK2 interacts with NFYC (IntAct/BioGRID) [PMID 25609649]; NHLH1 (IntAct/BioGRID) [PMID 35140242]; NHP2 (IntAct/BioGRID) [PMID 25609649]; NPAS1 (BioGRID) [PMID 33961781]; NPHS1 (BioGRID) [PMID 33961781]; NPRL2 (BioGRID) [PMID 33961781]; NRF1 (IntAct/BioGRID) [PMID 25609649]; NUP107 (IntAct/BioGRID) [PMID 25609649]; NUP35 (BioGRID) [PMID 32344865]; PAX6 (IntAct/BioGRID) [PMID 35140242]; PDGFRB (IntAct/BioGRID) [PMID 28514442, 33961781]; PER1 (IntAct/BioGRID) [PMID 25609649]; PHF20L1 (IntAct/BioGRID) [PMID 25609649]; PHF23 (IntAct/BioGRID) [PMID 25609649]; PLBD1 (BioGRID) [PMID 33961781]; PLEKHG7 (BioGRID) [PMID 33961781]; PPARD (BioGRID) [PMID 33961781]; PPM1G (BioGRID) [PMID 35271311]; PRDM10 (IntAct/BioGRID) [PMID 25609649]; PRNP (BioGRID) [PMID 36543142]; PRRC2C (BioGRID) [PMID 25609649]; PSG11 (BioGRID) [PMID 33961781]; PSIP1 (IntAct/BioGRID) [PMID 25609649]; PUF60 (IntAct/BioGRID) [PMID 25609649]; QKI (BioGRID) [PMID 33961781].
FOXK2 interacts with RABEP2 (BioGRID) [PMID 33961781]; RAF1 (BioGRID) [PMID 36244648]; RB1 (IntAct/BioGRID) [PMID 25609649]; RBBP4 (BioGRID) [PMID 27773593]; RBBP5 (IntAct/BioGRID) [PMID 25609649]; RBBP7 (IntAct/BioGRID) [PMID 26186194, 27773593, 28514442, 33961781]; RBM26 (IntAct/BioGRID) [PMID 25609649]; RCOR1 (BioGRID) [PMID 27773593]; REST (BioGRID) [PMID 27773593]; RFXANK (BioGRID) [PMID 33961781]; RIN3 (IntAct/BioGRID) [PMID 32552912]; RIPPLY3 (BioGRID) [PMID 33961781]; RNPS1 (BioGRID) [PMID 33961781]; RSRC2 (IntAct/BioGRID) [PMID 25609649]; SAP130 (IntAct/BioGRID) [PMID 25609649, 27773593]; SAP18 (BioGRID) [PMID 33961781]; SAP30 (IntAct/BioGRID) [PMID 25609649, 26496610, 27773593, 33961781]; SAP30L (IntAct/BioGRID) [PMID 25609649]; SATB2 (IntAct/BioGRID) [PMID 25609649]; SEC62 (BioGRID) [PMID 33961781]; SETD1B (BioGRID) [PMID 27773593]; SF3B1 (IntAct/BioGRID) [PMID 25609649]; SIN3A (IntAct/BioGRID) [PMID 24748658, 25609649, 27773593]; SIN3B (IntAct/BioGRID) [PMID 25609649]; SINHCAF (IntAct/BioGRID) [PMID 28514442, 33961781].
FOXK2 interacts with SIRT6 (BioGRID) [PMID 33961781]; SMARCA1 (IntAct/BioGRID) [PMID 25609649]; SMARCA5 (IntAct/BioGRID) [PMID 25609649]; SMU1 (BioGRID) [PMID 26344197]; SNRNP200 (IntAct/BioGRID) [PMID 25609649]; SNX9 (IntAct/BioGRID) [PMID 25609649]; SOX2 (IntAct/BioGRID) [PMID 23667531, 35140242]; SPINT1 (BioGRID) [PMID 33961781]; SRPK2 (IntAct/BioGRID) [PMID 25609649]; SUDS3 (IntAct/BioGRID) [PMID 25609649]; TANC2 (BioGRID) [PMID 33961781]; TBL1X (IntAct/BioGRID) [PMID 25609649, 27773593]; TBL1XR1 (IntAct/BioGRID) [PMID 25609649, 27773593]; TBL1Y (IntAct/BioGRID) [PMID 25609649]; TBP (IntAct/BioGRID) [PMID 25609649]; TEAD1 (IntAct/BioGRID) [PMID 26344197, 35140242]; TEAD2 (IntAct/BioGRID) [PMID 25609649]; TERF2IP (BioGRID) [PMID 34079125]; TFAP4 (IntAct/BioGRID) [PMID 25609649, 28514442, 33961781]; TGIF2LX (BioGRID) [PMID 33961781]; THRAP3 (IntAct/BioGRID) [PMID 25609649]; TIPARP (BioGRID) [PMID 35439318]; TMF1 (IntAct/BioGRID) [PMID 25609649]; TNFRSF1A (IntAct/BioGRID) [PMID 28514442, 33961781]; TOP3B (BioGRID) [PMID 35748872].
FOXK2 interacts with TP53 (IntAct/BioGRID) [PMID 25609649]; TP53BP1 (IntAct/BioGRID) [PMID 25609649]; TP63 (IntAct/BioGRID) [PMID 28514442, 33961781]; TPR (IntAct/BioGRID) [PMID 25609649]; TRIM25 (BioGRID) [PMID 29117863]; TRIM35 (BioGRID) [PMID 33961781]; TRIM67 (BioGRID) [PMID 36215168]; TULP3 (IntAct/BioGRID) [PMID 27173435, 28514442, 33961781]; UBR4 (IntAct/BioGRID) [PMID 25609649]; UBXN6 (BioGRID) [PMID 33961781]; USP47 (IntAct/BioGRID) [PMID 25609649]; VIRMA (BioGRID) [PMID 29507755]; XPO1 (BioGRID) [PMID 26673895]; YTHDC1 (IntAct/BioGRID) [PMID 25609649]; ZBED10P (BioGRID) [PMID 33961781]; ZBTB10 (IntAct/BioGRID) [PMID 25609649]; ZBTB3 (BioGRID) [PMID 33961781]; ZBTB39 (IntAct/BioGRID) [PMID 28514442, 33961781]; ZNF330 (BioGRID) [PMID 34079125]; ZNF428 (IntAct/BioGRID) [PMID 28514442, 33961781]; ZYX (BioGRID) [PMID 34079125].